Organism: Drosophila melanogaster
Source: Alliance of Genome Resources disease annotations
Evidence codes: IEA electronic annotation

Associated genes (1):
- Pkg21D (Protein kinase, cGMP-dependent at 21D): implicated via orthology, IEA based on PRKG2 (Hsa)

Further genes annotated to more specific terms (10):
- nan (nanchung)
- CG1409 (uncharacterized protein)
- Pcyt1 (Phosphocholine cytidylyltransferase 1)
- Pcyt2 (Phosphocholine cytidylyltransferase 2)
- CG14995 (uncharacterized protein)
- blp (black pearl)
- CG15208 (uncharacterized protein)
- Gtpx (Glutathione peroxidase homolog with thioredoxin peroxidase activity)
- Plc21C (Phospholipase C at 21C)
- iav (inactive)

Disease: spondylometaphyseal dysplasia
An osteochondrodysplasia characterized by platyspondyly (flattened vertebrae) and marked hip and knee metaphyseal lesions.
Identifier: DOID:0112295
Synonyms: SMD; spondylometaphyseal dysplasia (Smd); spondylometaphyseal dysplasias
Parent terms: is a osteochondrodysplasia
Child terms with annotated genes: spondylometaphyseal dysplasia Kozlowski type (2); spondylometaphyseal dysplasia Sedaghatian type (1); axial spondylometaphyseal dysplasia (2); spondylometaphyseal dysplasia with cone-rod dystrophy (2); spondylometaphyseal dysplasia with corneal dystrophy (1); spondylometaphyseal dysplasia Megarbane-Dagher-Melike type (2)
